GO term: basic amino acid transmembrane transporter activity
Species: Candida albicans SC5314
Database: Gene Ontology annotations
Description: Enables the transfer of basic amino acids from one side of a membrane to the other. Basic amino acids have side chains with a positive charge at pH 7.3.
Identifier: GO:0015174
Synonyms: basic amino acid permease activity
Parent terms: is a amino acid transmembrane transporter activity
Child terms with annotated genes: L-histidine transmembrane transporter activity (4); L-lysine transmembrane transporter activity (7); L-arginine transmembrane transporter activity (6)
Aspect: molecular function
Evidence codes: IBA biological aspect of ancestor; ISS sequence or structural similarity

Genes annotated directly (1):
- CAN1 (Can1p): enables, ISS PMID:7725800

Genes annotated directly: enables, IBA (7):
CAALFM_C100580WA, CAALFM_C209870WA, CAALFM_C303690WA, CAALFM_C305900WA, CAALFM_C307670WA, CAALFM_C403700WA, CAALFM_C404990CA

Further genes annotated to more specific terms (5):
- CAALFM_C604110WA (aspartate/glutamate transporter)
- GAP2 (amino acid permease)
- AVT4 (Avt4p)
- AVT7 (Avt7p)
- GAP1 (Gap1p)
